Disease: congenital stationary night blindness 1F
Species: Rattus norvegicus
Database: Rat Genome Database disease ontology annotations
Description: A congenital stationary night blindness characterized by autosomal recessive inheritance that has material basis in compound heterozygous mutation in the LRIT3 gene on chromosome 4q25.
Identifier: DOID:0110864
Synonyms: congenital stationary night blindness 1F autosomal recessive; congenital stationary night blindness, type 1F; CSNB1F; LRIT3-RELATED DISORDERS
Parent terms: is a congenital stationary night blindness; is a autosomal recessive disease
Evidence codes: ISO sequence orthology; ISS sequence or structural similarity

Genes annotated directly (1):
- Lrit3 (leucine-rich repeat, Ig-like and transmembrane domains 3): ISO from OMIM; ISO from ClinVar PMID:23246293; ISS from MouseDO
